Organism: Homo sapiens
Source: miEAA, GO Annotations mature

microRNAs (1):
hsa-miR-34a-5p

microRNA set: positive regulation of cell death (GO:0010942)
